Organism: Xenopus tropicalis
Source: Gene Ontology annotations
Aspect: biological process
Evidence codes: IEA electronic annotation

Genes annotated directly: acts upstream of or within, IEA (5):
appl1, hip1, syt7, LOC100498409, hip1r

Further genes annotated to more specific terms (80):
- abca12 (ATP binding cassette subfamily A member 12)
- acsl5 (acyl-CoA synthetase long chain family member 5)
- adcy8 (adenylate cyclase 8 (brain))
- aplnr (apelin receptor)
- atp13a2 (ATPase cation transporting 13A2)
- azin1 (antizyme inhibitor 1)
- baiap3 (BAI1-associated protein 3)
- bicd1 (BICD cargo adaptor 1)
- borcs5 (BLOC-1 related complex subunit 5)
- c1qtnf12 (C1q and TNF related 12)
- c2cd2l (C2CD2-like)
- c2cd5 (C2 calcium-dependent domain containing 5)
- cacna1c (calcium channel, voltage-dependent, L type, alpha 1C subunit)
- cacna1f (calcium channel, voltage-dependent, L type, alpha 1F subunit)
- cacna1s (calcium channel, voltage-dependent, L type, alpha 1S subunit)
- cadps (Ca2+ dependent secretion activator)
- cadps2 (Ca++-dependent secretion activator 2)
- cltrn
- cnst (consortin, connexin sorting protein)
- crebl2 (cAMP responsive element binding protein-like 2)
- crh (corticotropin releasing hormone)
- crh.2 (corticotropin releasing hormone gene 2)
- dab2 (Dab, mitogen-responsive phosphoprotein, homolog 2)
- doc2a (double C2 domain alpha)
- doc2b (double C2-like domains, beta)
- edem1 (ER degradation enhancing alpha-mannosidase like protein 1)
- edem2 (ER degradation enhancer, mannosidase alpha-like 2)
- ezr (ezrin)
- flot1 (flotillin 1)
- fmr1 (fragile X messenger ribonucleoprotein 1)
- fxyd1
- fxyd6
- gcg (glucagon)
- gck (glucokinase (hexokinase 4))
- golph3l (golgi phosphoprotein 3-like)
- kiss1r (KISS1 receptor)
- kissr2 (G protein-coupled receptor 54)
- lgals3 (lectin, galactoside-binding, soluble, 3)
- LOC100485014 (merlin)
- LOC100496148 (galectin-4)
- LOC100496796 (synaptotagmin-4)
- LOC100497338 (synaptotagmin-1)
- LOC101733670
- LOC116406955 (galectin-3-like)
- LOC116407817 (ATP-binding cassette sub-family A member 12-like)
- msn (moesin)
- ncbp2 (nuclear cap binding protein subunit 2)
- nf2 (NF2, moesin-ezrin-radixin like (MERLIN) tumor suppressor)
- npsr1 (neuropeptide S receptor 1)
- nr1h2 (nuclear receptor subfamily 1 group H member 2)
- pick1 (protein interacting with PRKCA 1)
- pld3 (phospholipase D family member 3)
- pofut3 (protein O-fucosyltransferase 3)
- pofut4 (protein O-fucosyltransferase 4)
- rab2b (rab2b, member RAS oncogene family)
- rdx (radixin)
- rph3a (rabphilin 3A)
- rph3al (rabphilin 3A like (without C2 domains))
- selenot (selenoprotein T)
- stac (SH3 and cysteine rich domain)
- stac2 (SH3 and cysteine rich domain 2)
- stac3 (SH3 and cysteine rich domain 3)
- syt1 (synaptotagmin 1)
- syt11 (synaptotagmin 11)
- syt13 (synaptotagmin 13)
- syt2 (synaptotagmin 2)
- syt3 (synaptotagmin 3)
- syt4 (synaptotagmin 4)
- syt5 (synaptotagmin 5)
- syt8 (synaptotagmin 8)
- syt9 (synaptotagmin 9)
- tesc (tescalcin)
- tmem97 (transmembrane protein 97)
- wdr81 (WD repeat domain 81)
- wnk1 (WNK lysine deficient protein kinase 1)
- wnk2 (WNK lysine deficient protein kinase 2)
- wnk3 (WNK lysine deficient protein kinase 3)
- wnk4 (WNK lysine deficient protein kinase 4)
- zdhhc8 (zinc finger DHHC-type containing 8)
- zpr1 (ZPR1 zinc finger)

GO term: positive regulation of transport
Any process that activates or increases the frequency, rate or extent of the directed movement of substances (such as macromolecules, small molecules, ions) into, out of or within a cell, or between cells, by means of some agent such as a transporter or pore.
Identifier: GO:0051050
Synonyms: up regulation of transport; up-regulation of transport; upregulation of transport
Parent terms: is a positive regulation of biological process; is a regulation of transport
Regulates: positively regulates transport
Child terms with annotated genes: positive regulation of vesicle fusion (17); positive regulation of nucleobase-containing compound transport (1); positive regulation of lipid transport (5); positive regulation of intracellular transport (9); positive regulation of transporter activity (4); positive regulation of organic acid transport (1); positive regulation of transmembrane transport (17); positive regulation of monoatomic ion transport (15); positive regulation of endocytosis (5); positive regulation of secretion (25); positive regulation of protein transport (13); positive regulation of neurotransmitter transport (1); positive regulation of amine transport (1); positive regulation of synaptic vesicle transport (1); positive regulation of intralumenal vesicle formation (1)
